# mitochondrial guanine nucleotide transmembrane transport

Organism: Schizosaccharomyces pombe
Source: Gene Ontology annotations
Aspect: biological process
Evidence codes: ISS sequence or structural similarity

The process in which a guanine nucleotide is transported across a mitochondrial membrane, into or out of the mitochondrion.

Genes annotated directly (1):
- ggc1 (guanine nucleotide transporter): involved in, ISS

Identifier: GO:0140140
Parent terms: is a guanine transmembrane transport
